MAGEA6
Homo sapiens, Harmonizome dataset Pathway Commons Protein-Protein Interactions

melanoma antigen family A6. This gene is a member of the MAGEA gene family. The members of this family encode proteins with 50 to 80% sequence identity to each other. The promoters and first exons of the MAGEA genes show considerable variability, suggesting that the existence of this gene family enables the same function to be expressed under different transcriptional controls. The MAGEA genes are clustered at chromosomal location Xq28. They have been implicated in some hereditary disorders, such as dyskeratosis congenita. Alternative splicing results in multiple transcript variants. [provided by RefSeq, Aug 2013] (NCBI Entrez Gene Database, 4105)

Link: http://www.ncbi.nlm.nih.gov/gene/4105
Set type: interacting protein
Association: protein-protein associations from low-throughput or high-throughput protein-protein interaction data
Measurement: association by data aggregation

Genes (42):
ARMC6, ATXN10, AUP1, CCDC47, COPB2, CUL2, DCPH1, DCTN1, DDOST, DNAAF5, EIF4G1, EIF4G2, EIPR1, GCN1, GLS, GTF2I, GTF3C3, HDAC1, HDLBP, HELLS, HLA-DRB4, HSPB1, IMMT, LRPPRC, POLD1,
PPM1B, RAB3GAP1, RIOK3, RPAP1, RPN2, SBDS, SEC63, SNRNP40, SNRPA1, SRPRB, SYMPK, TRIM26, TRIM28, TXNDC9, UBC, VDAC3, XPO5
